# H3K4me1_G1E_mm9_1 (part 1 of 3)

Organism: Mus musculus (genes given as human orthologs)
Source: Harmonizome dataset ENCODE Histone Modification Site Profiles
Set type: histone modification site profile
Association: gene-histone modification site profile associations by modification of histone near gene in cell line
Measurement: histone DNA-binding by ChIP-seq

Genes (7464):
CARS2, NFS1, EDC3, SFPQ, STYX, RAPGEF1, SLC25A32, CHKB, VRK2, SCNM1, RNF141, BBS5, SLC24A1, PFKL, FAM25C, C4A, TOX4, GPD2, MIR3064, SBK1, MIER1, CNOT11, PHKA1, PCNX4, TUBA8,
SAP25, ABCA17P, PTGR3, RPS13, ZNF768, SNORA5C, SGO1, XRCC4, CMC2, RABEPK, DNAJC12, SGPP2, SNX12, NSMCE3, UNC93B1, MCCC1, FOXA1, PSMD10, STMN3, PTPRN, MPC1, DHX57, GSX1, SNORD88A, IPO5,
AP1M1, MEAF6, ZNF436, CALCRL, CERS4, NSG1, NAIF1, TMED6, NECAP1, GLTPD2, NSMCE2, ELF4, MVB12A, SUGT1, XRRA1, FA2H, FAM221B, RBBP7, DNAAF5, CLPTM1, NUP98, TBCA, ZNF18, SLC31A2, RNF38,
EMC6, GSTA3, TMEM268, NDUFB6, HNRNPF, ANKRD46, NECAB1, CARMIL3, BAIAP2, ARPC4, DYNLRB1, INHBC, RNU11, FBXO48, EXOC7, FAHD1, MAPK1IP1L, PAFAH1B2, SCAF4, YLPM1, OTX1, SEMA5B, USP6NL, PI4K2A, ACCS,
THRAP3, PGRMC2, MIRLET7E, CATSPERT, PARPBP, LCMT1, NANOS1, SEPTIN14, ASB7, FEZ2, ASB15, LTN1, ASNSD1, SLC43A1, RNF215, DNAJB12, SH3KBP1, RGS19, ZNF799, FNDC3A, CACUL1, ZNF324, SNTB1, DNM3, TMX4,
MMP19, NCF4, AUH, RINT1, CAMK1, SPART, LRCH3, QDPR, GCDH, NUF2, MZT2A, HR, FNDC11, PPIL6, PIM3, ADSS2, S1PR2, PDK3, MAP3K20, RPP14, WDHD1, REXO1, RCHY1, HECTD3, RIPK3,
TMEM38A, DYNC1LI2, CZIB, WASHC4, BCL7B, ZC3H14, EFNB3, CACNG1, ZFP82, HMCN1, SENP1, GDF3, SFXN3, ZMYM4, ZNF212, IDS, LCOR, PLEKHF2, GBP2, ATP6V1E1, SLFN12L, DHX33, NAV1, MYO5A, DCTN5,
HROB, GCH1, ZMYM3, LAT2, AASDH, PFDN1, SAP30BP, CCDC171, TSPYL3, RASA4, PGD, CYLD, PITHD1, WDR19, AP2M1, DPEP2, BCLAF1, ARL5A, PAN3, UBXN1, NUP50, GTF2A2, ST7, FBXL20, TNFSF10,
SPCS3, CDK19, MAGT1, NEK5, SON, MMP27, ADAM17, PFKFB1, CHAC1, SNORD35A, AKR7A2, TBP, ACAP3, SLC6A9, SLC38A5, CCNY, SLC35D3, ZBTB1, IFTAP, FAF2, KIAA1549, GPATCH1, FGF22, ELAPOR1, OSGIN1,
BRAT1, ZNF541, ATXN7, RB1CC1, GRHL1, ZNF326, SCD5, PLIN5, TAOK3, MYO3B, LDLRAD3, GHSR, XKR8, MRPL36, DPCD, FETUB, RAB42, RABL2A, NME5, SETX, HORMAD1, PLS1, FAM178B, TRMO, POLR2K,
UTP25, CYSRT1, G3BP2, MAN2C1, BMAL1, TGOLN2, SYNRG, SLC25A3, DHX8, MTX2, PON2, TPRG1L, IFITM5, DDX10, FABP12, ZEB2, SEC23B, ADNP, STOML1, RBL1, POR, PPM1B, PPP2R2D, UBE2N, TLL2,
DPM3, GATC, MYL12A, PPP2R5C, FAP, RC3H2, METTL22, HMGXB4, TRAPPC13, LYPLA1, FAM161A, NCOA5, MFAP3L, NIPSNAP2, SLC15A1, S100A13, DESI2, TPM4, TUT7, SIAE, RRS1, CXCL9, ARF5, MBOAT2, IFT54,
ULK4, DMAC2, SCRN2, SERINC4, TMTC4, LRPPRC, ASPA, VTI1A, LRP1, RNF20, CALM3, SPCS2, RAD51B, AP1AR, RCE1, ATL1, NDUFAF7, ORAI3, UBA5, DDIT4, WDR45B, GPRASP1, FMC1, TRAIP, C1RL,
PRND, RBM3, NDUFA3, DNAAF10, GPR160, CFL2, TGIF1, EIF1AX, MIR5100, PGLYRP1, RPS23, RASSF3, DLG1, LINS1, POLI, ARHGDIG, CFC1, LNX2, SAMM50, GNG10, MMS19, SNORD45C, RELL2, EBPL, RTEL1,
SURF1, SNORA75, MX2, PECR, TRAF3IP2, MRPL55, DGUOK, ORMDL3, THOC2, WNT6, ZNF473, ZNF512B, CDIN1, DCUN1D4, NOS1AP, PSMA1, HEMK2, FBXO43, YBX3, SYNDIG1L, RUFY2, SGTB, BBS1, IRF6, MIR425,
KCNIP1, LILRB3, JPH2, FBXO27, PSMF1, DDI2, GLIS1, DNAL1, NOTUM, SMAD4, RFXAP, OAZ2, PDCL3, ZNF397, LAIR1, PURA, NSUN2, MYO1G, LATS2, HOXC12, IFT81, MYBPC3, LANCL3, MSANTD4, GSDMA,
CUL1, NEMF, ATP13A1, CPSF6, IFT56, CHMP6, CCDC106, UGDH, TJAP1, DERL2, PRNP, TMEM154, C4orf46, IFNL2, MLXIPL, ZNF451, CD320, PEX12, SLC30A7, TUBB, LHX2, ACTL9, SLC43A3, MED16, TENT4A,
RAB5A, DOLK, GPR75, RTCB, PCIF1, TRIM27, DUSP19, CPT2, ITGAE, TRA2A, GLS, MYL9, POLR1D, CCDC50, PTPN18, CLK2, POC5, ST3GAL2, EIF2B2, TUBGCP5, HERC1, MEMO1, CCR10, PFDN5, ANKRD45,
APOA5, NPLOC4, PLLP, CA5A, R3HDM4, TOGARAM1, HORMAD2, KMT2B, SFXN2, PCK2, ARFGEF2, GPATCH2, ENC1, UBR1, NAPSA, RHEB, LPAR2, DDX21, PXK, C1S, IFT38, RRAS, NOL8, PLIN3, RUFY4,
SMU1, PIWIL4, FAM171A2, PAX9, NSUN4, UBQLN2, SAAL1, MRPS6, RAB7B, ZC2HC1A, CA14, DRC4, TESK1, IFT80, MGARP, ARFGAP2, KDM7A, VMA12, ZNF169, TLE4, ARHGAP4, ZNF566, PAFAH1B1, TEAD2, PLA2G3,
ENTPD8, PDK1, COLGALT2, FER1L4, COPS9, MAP2K1, MRPS2, RASGRP2, CLHC1, CDC123, RDX, DDX28, XRN1, SLFN13, OPA1, ANGEL1, FAM78A, TMEM100, RIMKLB, CIB2, ZC4H2, LLPH, MRPL15, CDKL3, ANKRD61,
NUMB, CDC7, TMCC1, ARIH2, CEP126, DNAJC7, DRAXIN, PADI6, TRIM3, TRIM2, KIF3B, ANGPTL8, DLK2, EIF2AK1, SLC52A3, GSTA4, HAUS4, FIMP1, PKN3, ZNF846, MTA3, FAAP20, DIP2A, SEC61G, HMGCL,
TTBK2, DEPDC1B, CNMD, KIFC2, AZIN2, ZFAND3, SNORA41, BRAP, DQX1, VWA5A, PLXND1, DOK7, MXD4, INTS13, AHSA2P, EID3, ESD, YWHAB, DNTTIP1, MBD4, MRPL13, NDFIP2, PPP1R12C, LYRM2, EPM2A,
ABLIM3, ATG5, CLEC4D, MYADML2, AAK1, ALG13, ZBTB14, TOR3A, KLHL20, ARMH3, KDM1B, FAN1, ATF7, DIXDC1, ARMC7, EHBP1, SOCS2, PPP1CC, SLC35F5, FKBP5, GSTO1, DBNDD2, FCGRT, RBM33, GPER1,
SDE2, GMNN, CD37, PPM1G, ICA1L, SMARCAD1, CDH15, CA7, METRNL, GCNT3, ARHGAP27, NAGPA, H2BC9, PGM3, IL1B, MSL2, CENPP, PRRG2, GGCX, MXRA8, LYRM1, SLC40A1, VEZF1, DOCK6, ERCC3,
ZDHHC21, DMTF1, B4GALNT4, DHRS7B, AGL, PPP2CA, EIF5A, IL7, PITPNA, UBOX5, C2orf42, SPATA17, CCDC138, DPY19L3, RB1, GPD1L, LETMD1, CRYGA, B3GLCT, ENGASE, OR6S1, INCA1, NUP107, ZNF76, OTULIN,
PEX11G, DNAJC4, CCDC66, CDK12, MR1, PEX6, DDT, RSPH3, AGBL5, TSR1, TAF5L, SLC39A2, NHSL1, NDUFAF1, ALDH8A1, RAD23B, IFT70A, HVCN1, ASAP3, SYCE2, TMEM88, RAD51C, MATN4, STRN4, CDCA2,
USP46, YES1, ZBTB18, TAFAZZIN, TMX3, TMED4, ENO4, MAP3K1, RNF39, GOLGA3, SLC12A3, TIAL1, FASTKD2, KIF1A, ADGRE1, UQCC6, ARHGAP33, POLR1HASP, NXPH4, STARD7, ADAM15, KBTBD2, ZNF764, MRPL41, CEP290,
TMED3, MIR186, PCCA, CCDC57, RSL24D1, EFR3A, CRKL, MFSD12, PRKG1, NCOA2, MECP2, ZNRF2, ANKRD37, ODF1, SELENOK, TINAGL1, MRPL16, TAS1R3, DPYSL2, GPATCH4, CCAR2, RAD54L2, TIRAP, SLC23A1, SLC68A1,
CLN8, DENND1A, NMNAT1, CHD4, TESMIN, CELF6, SIDT1, DYNLT1, FN1, ZNF385A, NHERF4, GMPPB, ISOC1, MRPS5, GPR153, PPFIA1, UFM1, MMADHC, STX7, DXO, SF3B5, SMARCE1, SORCS2, TRMT11, NAA30,
RGS18, FHL3, GAB3, TGFB3, ADAM2, MEGF10, HDHD2, NHLH1, DMWD, CCDC77, LXN, CA13, BET1L, ZNF416, KIZ, INO80, LRP6, OVCA2, TEC, OCIAD2, ZGRF1, MAGED2, GPATCH8, TUBE1, CCDC191,
SUN3, PIF1, IFT46, HADHB, TMT1A, PSMG1, SIX4, TIMELESS, APC, SKA2, LCN2, NFYC, CDC25B, CHMP4C, KDM4D, AAR2, CMPK1, NGDN, ZSWIM5, PBK, TNFAIP1, HRH4, CD14, DTD1, PAQR6,
SKIDA1, TAF7, ZSCAN29, BEX4, UNC5CL, SNORD32A, CANX, SELENOV, DNAH8, TLR6, DUSP7, STARD5, OFD1, ATL2, MPP3, RBM26, GPR55, ZSWIM3, SNRNP25, UBE2F, TMEM120B, ACTR2, PET100, NFXL1, ATM,
C17orf58, EMD, ZBTB37, TJP1, SNORD37, CTNNA3, AHI1, GNAT3, FN3KRP, CSTF3, GXYLT1, PSMB4, AP5B1, THOC3, MMS22L, ERCC6, SPATC1, GMCL1, AZIN1, MRTFA, ZNF512, MIR199B, ZNF189, CRYBA2, ZNF519,
STK3, NAGS, PANK3, DCAF15, AP5S1, APLP2, RITA1, COL4A4, NOM1, TBPL1, DNLZ, NAP1L1, HNRNPA3, HEBP1, TRPV2, DELE1, ATL3, C6orf120, BCAS3, EGLN1, TESK2, NRP2, NFKBIB, TMPRSS12, MACROD1,
CASKIN2, BSG, CCDC27, TNFRSF10B, PLD2, LSM10, PLD6, METTL1, TUG1, CIB1, ZNF248, ETFRF1, IRGM, TSPOAP1, ME1, TMEM198B, ZNF276, ERICH1, BRCA2, KMT2C, ZEB1, NACC2, IK, TRIM63, MIR340,
SCAND1, CNIH3, TXNRD3, ACTR5, HDLBP, NUP42, MED23, DPPA4, CCDC9B, SIRT1, TFEB, CEP76, GRAMD1C, CNTNAP1, COL5A3, PRPH, ZSCAN10, CD247, WDR45, PHLDB3, INSIG1, MIPEP, APBA3, LHPP, SMC5,
TRPM7, RPS14, NIBAN2, PSEN2, SPATA1, FBXO33, SHPK, FAH, RESP18, HAGH, COX11, FBXO46, PHLDA2, HUS1B, ABCC5, SLC29A2, KBTBD12, DIAPH3, TSLIG2, SLC12A7, MAP4, TTC4, WNT8A, MLKL, MMP17,
UPF3A, ANKHD1, BMP5, OAZ3, BICD1, CDC27, TRIP4, GYS1, TMEM82, NLGN3, APOL2, NRG4, WIPI1, PLIN4, QRSL1, BTG1, RNF151, PPCS, CCDC63, SPECC1L, GSAP, SENP2, PDLIM2, MIA2, AHSA1,
SMARCD3, NT5M, RRM1, LUC7L3, FAM50A, SLC38A2, H3C7, CNN1, SNAPIN, ZNF250, XRCC2, WFDC9, JADE2, NPHP1, SLTM, ARL11, CDKN3, PABIR2, TTC19, RAMAC, KLHDC3, RRAGD, ZBTB17, OCEL1, ST6GALNAC1,
MIR20A, VPS41, RHOJ, SLC9B2, KCNN3, CAPN5, DDX59, CARD14, SMYD1, CDC42BPA, ECSIT, THAP6, LILRA6, BDP1, STARD10, FBXO3, TNKS, LCMT2, ERC1, KAT6B, UBE2I, KCNU1, RANBP6, QSOX1, ASPRV1,
EID2, GPNMB, SLC38A6, PALS2, ACMSD, FBXO34, UBL7, TCIRG1, TRAFD1, D2HGDH, MZB1, G6PC3, MPHOSPH10, SRCIN1, GSG1L, EXOC3, PIGZ, KSR1, HLCS, GP9, LBX2, HMGCR, ADD3, C20orf173, WIPI2,
MEIS1, STAG1, SCGB1C1, PPP3R1, PCGF2, PPP1R12B, BAIAP2L2, POMT1, SMIM19, EXOC5, CCNH, PTPRJ, WHAMM, AKAP8L, TCF7L2, IREB2, YWHAG, MCM9, TCTN3, CTPS2, CD38, NDUFB10, TRAPPC8, SRP9, C16orf90,
TNIP3, ELP2, KHDC1L, ATP6V1H, SMPD5, CIMAP2, INPP5J, AZI2, WDR33, RFC1, TTC7A, ZSCAN22, LARS1, CSF2RA, MIEF2, MARCHF9, GULOP, AQP6, DEPDC7, PNPLA8, PDLIM5, MCAM, PRKAB2, GDF15, LRRC25,
TNFRSF25, PPIB, RBM5, ADM2, IGDCC4, GLRX2, PARL, ADAP2, CNIH2, CERS5, SPDYA, N4BP2L1, PRG3, CITED1, RILPL1, CD6, ANO7, AMER3, MTRFR, MFSD8, CARMIL2, AEN, PRDM9, NIPAL1, ABI1,
SPSB2, MAPK8, RPS8, TMEM201, SUCLA2, NUP160, IFNGR1, SH2D3C, LYN, SLC2A6, LCA5, GALK2, CSNK1G3, SMPDL3A, SMC1A, MORC4, SARS1, CHMP5, DNM1, TRAF2, TMX1, SARM1, EGLN2, QNG1, SFMBT1,
TENT5D, KMT5B, CST7, PALB2, ZNF346, ZNF597, P2RY1, CANT1, FDX2, MYL12B, LONP2, APOBEC1, OSTM1, CISD1, ELP1, CEP97, PCDHGB6, DNAJC5, CHTF18, RHBDL3, JMJD4, CELSR1, OLIG2, CDT1, NSD2,
CSDE1, REM2, LRP2BP, SEM1, LUC7L, GCSH, TAX1BP3, OGFR, FLYWCH2, ALDH7A1, FANCD2, RSAD1, ZG16, CRPPA, AP2A1, GRN, ZNF627, AXIN1, CCDC134, H2AJ, CDC50A, PLXNB2, ZNF184, UBE2Z, SLMAP,
NDUFB11, C9orf85, LRTM2, COQ6, ZUP1, ZMYND11, SERP1, MIR25, TPD52L2, ORC5, SAA3P, CPNE5, GPA33, EIF4E, CYB5R5, CYP27A1, ZPBP2, XXYLT1, FBXO45, ZFP91, PDE12, OR4E2, SPG21, MRPS35, ASB16,
HLA-A, CPNE3, NIPA2, PLB1, HSPA13, RTTN, JMY, TP53BP2, REEP1, SEC23A, ZYG11B, TSN, CASD1, SNORD92, PLXNB1, MLH3, NIPSNAP3B, RAP1GAP, SPTLC2, CBLC, TOM1, VPREB1, MBLAC2, GBGT1, GABARAP,
OAS3, KCTD18, COL14A1, APH1A, POLR1E, BID, PLEKHF1, LTO1, ZBTB46, WDTC1, SELPLG, TANC2, POLR2L, SLC25A33, CA6, NDUFAF5, HOMER3, TBC1D23, LMBRD1, PSMA5, PRAM1, ZNF24, HEATR6, PREX1, BMS1,
MRPS14, RWDD2B, RAB1B, SNX8, PRPSAP2, TSPAN10, ARCN1, PDF, TMEM222, CATSPERD, BTBD6, PLXNA3, RCAN3, BLMH, MBNL2, RBP7, MYSM1, LPAR5, STKLD1, FGFR1, RAPH1, MICU3, CEP120, C2orf81, PLCB3,
PDGFRL, SAG, PHC3, GAPDHS, RILP, C15orf62, ENHO, OR6K2, ZNF316, SNORD88C, CYP4F12, SEPTIN10, MDM2, NYAP1, BRWD1, KICS2, ATG2A, ALG3, RTN3, RANGAP1, BATF2, RAPGEFL1, TMED1, DCAF17, WDR13,
RTN4, RLIG1, SPAG4, KRABD3, NKX2-8, NSMF, OIP5, BAZ2B, CARD6, NANP, EPHB4, VPS9D1, ZNF202, ATP5F1D, GBP7, LIPG, PIK3C3, UOX, ITGB4, RPS27A, NUDT13, JPT2, CHCT1, FAM76A, NEK4,
HEXB, IFT88, TUBGCP6, SLC25A23, ANLN, SNORD73B, ZNF790, COMMD10, CCDC97, FNBP4, SH2D2A, SLC35A1, PIK3C2A, DUSP11, SDF2L1, TRAPPC14, MUTYH, TANK, PLSCR5, SLC17A5, DCAKD, FAM89A, STX16, MIR760, VPS13C,
SQLE, FUCA1, EEFSEC, TUFM, SND1, GRIN2C, WAC, EDRF1, RPS4X, TMEM218, DRC9, ZC3HC1, PCYT1B, ZNF560, SNORD52, RIOX2, GSTM4, ZNF729, ARRDC5, CAP1, MAP7, TPCN1, YTHDF3, BLOC1S1, CYP1B1,
TRIM17, COPS2, FKBP1B, FBXO10, COX6C, HCLS1, CCDC38, ASH2L, REXO2, SSR2, YIPF1, PES1, OSCAR, CPLANE2, GK5, UEVLD, ZNF676, TNFRSF4, NDUFC1, CAND2, P2RX5, EPHX2, ADAMTS13, ZBTB24, EEA1,
TCF4, ZMAT5, ARMC5, SDHC, NUDT5, GLOD4, SERPINB6, CALY, OBI1, MIR16-2, BORCS5, SDHAF1, NFASC, VPS36, OTOP1, SOCS5, EXT1, PSMC3IP, MCM5, LIG1, TFCP2L1, IMMP1L, MLYCD, TANGO6, HSD17B4,
CENPS, TDP1, BDH2, GSK3B, CSRNP2, SLC25A16, METTL26, CABLES2, CA5B, TIMM23, VAMP4, AOX1, S100A14, RTF1, C15orf40, MSTO1, DDX49, ZHX2, ATRN, PIK3AP1, IPO11, RSPO1, TMEM243, SCRIB, SNORD55,
PTCH1, RAB27A, ODC1, ETV4, OAT, NDUFAF3, DDX25, ACTL6A, MT4, LLGL1, GATB, NLGN2, HSF5, HCCS, MANBA, KIAA0753, BTNL10P, TERC, LRP11, ARMCX6, DCAF10, PAQR3, CRYL1, RPP40, ZNF382,
PPP1R21, CEBPG, PEX5, APOBR, HAUS7, WWP1, ADAM5, SYAP1, PACRGL, ACSF2, HELT, MSRB1, CNIH4, MIR330, C19orf12, TAC1, IMPA1, NCAPG, CIZ1, GEMIN8, KCTD21, ACTR6, BDKRB1, EBAG9, COQ8B,
BIK, SUPT3H, HYLS1, CEP128, TCEAL5, IL1R2, ELP6, ARL6IP4, MTHFS, DUSP12, UNC119B, MCU, ARFIP2, SP7, FEV, MAN1A2, DNAJC13, CACYBP, SCYL2, CD3D, C9orf72, NOVA1, C16orf46, NDUFB8, FRG1,
CHAF1A, STMN1, CDHR5, ANKRD13B, RC3H1, NAT8, HOXC8, C11orf16, HTR7, CFAP44, NPHP3, SLC12A6, ZFP30, CABYR, ZNF208, CCDC71L, EPC2, EFNA3, LRRC26, SIGMAR1, MRGPRG, TRPC4AP, MLLT10, GMPS, P4HTM,
QSER1, WWP2, MXRA7, SRBD1, ALG8, ISG20, MCM3, RPRD1A, DHX29, MIR130B, TMEM42, BIN1, ZNF585A, HK2, GPN2, HSD11B2, CHD2, VEGFA, WDR1, SKAP2, SKIC8, NUB1, ACSL3, LOC100505767, CUL2,
UTP20, SMIM8, MIMS1, SLC2A4, CIMIP4, LRRC75A, HAVCR2, UBE2R2, MARCKSL1, MAF1, MDGA1, RADX, ARAP1, MKRN2OS, SNORD104, KRTCAP2, IGFBP2, ZNF608, ADIPOQ, CWF19L2, HDAC4, MLST8, ETV5, ST6GALNAC4, DGKA,
NEURL1B, ABCF3, ALAS1, KRTCAP3, SULT1A1, SNUPN, RPL22L1, CAT, FAM241B, PTMS, SLC60A2, TIGD4, CST6, LDLRAP1, LNX1, STAC3, CCNB1IP1, RPS6KA3, ACOT6, TULP1, ZNF407, ATP10D, SCP2, ARL6IP1, ERF,
HSPA2, ZNG1A, NEK2, STARD3, PLA2G1B, TOP1, TAL2, COMMD3, ZNF787, ZSWIM8, PWP1, STRN, KLHDC8B, MED6, COPS8, CLCF1, TIAM1, BTG3, IGSF9, PRKN, SLC11A2, TRUB2, LRRC8A, AMFR, ITPRID2,
TMEM65, ZNF664, RHBG, MERTK, ZMAT1, MMD, RAB22A, CD200R1L, EIF2S2, TRMT10C, MRPL57, CDC14A, SEC22A, ARHGDIA, TOP3A, LOC646862, OOSP2, SPMIP2, TMEM144, TENT4B, RASGRP4, ARHGAP12, CD46, PDGFRB, IARS1,
COX16, COASY, TSPAN31, ZNF282, MAP1LC3B, SOX21, LEFTY1, SNX13, ARMC12, PHETA1, ALG9, BRPF3, DAD1, SLC22A5, NPR1, TTC3, RAB3IL1, ATF3, AARSD1, KIAA0825, MPP1, PPM1K, LEFTY2, SMYD3, IFT27,
HLX, USO1, HSF2, MORF4L1, MAPKBP1, PCSK7, PLSCR4, ZNF420, CCDC80, DSP, ATR, CST3, CD300LF, SAP30L, MGA, MAT2A, INIP, DHX36, ACER2, TLCD3A, PSIP1, GGT5, MSL3, DLL1, GEMIN2,
SPTBN4, PARP2, ECD, PGAP2, IDI1, TRMT5, RPS5, ADCY10, SOCS6, TIPARP, B4GALNT3, KLC4, GRK5, TRIP6, CSNK1G1, MED30, SLCO5A1, SRSF9, ITPR1, POM121, ACADS, CCDC86, PRIM2, MSH2, ZNF174,
ZNRF3, MYRF, TCTN1, NDUFS2, GBE1, ATRNL1, HARS2, DYNC1LI1, LMLN, PAXIP1, ASAP1, HS3ST6, EHMT1, ALMS1, ZNF616, YAP1, MAP4K2, MTFR2, SPRYD4, YBX2, UBXN4, BRK1, PPP2R5E, ACBD5, POLE4,
PRMT3, KIF21B, PTPN22, TMEM101, LYPD3, NPM1, CEACAM18, CLRN2, PTGIR, ZFYVE16, SYNGR3, IL36R, MIR129-1, PELI3, ASB4, ZRANB2, MCOLN1, SFXN5, CHST12, ACBD7, CRYAA, NMT2, PIAS2, ZNF717, AGPAT2,
SMCO1, IKZF5, CDK5RAP2, SYNJ2BP, CMKLR2, PKNOX1, NFATC1, DMPK, YPEL5, NLN, NFATC2IP, EFL1, CYB5D1, ATRX, ADAMTS1, AP3S2, RAG1, SLC67A2, YIPF4, WDFY1, MFSD2A, CEACAM3, RNF128, COMP, FLI1,
CHD1L, GPR183, BTNL2, RHOV, TCHP, SNORA24, FCGR2B, MAMSTR, TTLL1, FUS, PTBP3, TNFAIP2, PLRG1, KCNA7, COG2, VPS4B, DCTN1, RASD1, PRMT2, VTA1, SLC39A4, KREMEN1, TMEM127, TMEM171, TTC12,
PABPC4, PTGER1, ACAD9, UQCRC2, UBXN2A, GRK2, LCA5L, KMO, GTF2E1, MXD1, PDCD6, C19orf67, COPB2, TMEM179B, C11orf86, GSTCD, COCH, SMAD6, H4C2, GPR4, ACER3, EMC2, FBXO31, MARCKS, MEAK7,
VPS28, CFAP45, CCT5, TRUB1, TMEM160, WDR31, MISO1, SMURF2, LGALS3BP, NELFB, RPS19BP1, PNPO, FMO5, RPUSD4, FBXL2, DNAJC21, FUNDC2, CRNKL1, NFKBIZ, REST, TMEM170B, LARP4, LYPD1, BLZF1, MKS1,
LSM14B, IKZF3, MTF2, PRPF6, LIMS2, PRODH, AGRN, B9D1, EYA1, DESI1, ECHDC3, IRF4, RALGDS, ELL2, TAMM41, ASB3, SEC14L5, CHP1, MMRN2, HID1, APPBP2, TMEM151B, DPY30, CABP2, NMNAT2,
PLCG1, FOXJ1, RUBCN, CTTN, CCER2, GSTO2, ATOH8, MBTPS1, RTRAF, GIP, SNRNP40, DBNL, TP53INP1, DOP1B, SEPTIN3, CRYBG3, RTN2, SETMAR, SGO2, CTSL, FIRRM, RBMX2, MYZAP, MOB3C, ZNF43,
PHF24, CRTC2, OAS2, PRX, ZFP1, RAB21, CR1L, SERPINF1, EME2, NCKAP1, TTLL13, FCGR2A, MIR15B, CDYL, ZNF546, CFAP70, NTAQ1, ACAD8, MCM10, NAGA, LSR, GCAT, PRRC2C, RGS14, VCL,
PPCDC, TPM3, TMTC3, HS2ST1, LARS2, MTPN, VDAC1, MIR744, FUT1, ZNF14, CEP162, ANKRD44, SNX27, FOLR1, SDHAF3, SNTB2, APBA1, IL15RA, ASH1L, AIF1L, STXBP5L, PTS, SMARCD1, SRPK2, STRIP1,
ACYP1, NIF3L1, PLEKHA6, SBNO1, ALPK1, PCDHB6, AMMECR1, MMGT1, ACADVL, ATP6V0A2, LYST, EIF3B, IFITM1, FAM149B1, MRPS10, ERCC6L, ZNF672, ELAC1, TYW1, PIP4K2B, NVL, COMMD5, METTL21A, MLXIP, EIF4H,
ETNK2, ZNF579, AGAP2, ERI3, ADO, KATNA1, GMPR2, MORC3, MAGEE1, C16orf54, MPP7, MIR671, SAC3D1, AP2B1, DPP8, SNRNP70, CTNNB1, TAF11, GRIK4, ZNF35, MAST2, CPPED1, KLHL2, NF1, NFIX,
BPNT1, VDAC3, NAT2, ETFDH, PARP6, DCTN4, SWAP70, TRAF6, CAMSAP1, GGTA1P, PKP1, MNX1, SUMF1, CLTB, TMEM119, GSTP1, BLOC1S2, PTPN11, IQGAP2, RPL8, NFRKB, SPMAP2, CHGB, LAMB2, COQ8A,
C3orf38, ATP9B, SMS, CCNO, RAPGEF6, TRIM13, UCHL5, ACOT7, CAST, MRPS17, ARMC10, CLCN5, SLX4IP, PKP2, COXFA4, LMAN2L, CCDC124, TMX2, ENTPD7, NUDT2, PHKG2, DBNDD1, ANXA3, NPM3, YPEL4,
CERCAM, PDCD2, MIRLET7I, EMSY, SEC13, TSPAN4, MATN1, NLRX1, BSDC1, GLE1, CNBD2, HCFC2, PPP1R42, GSTM1, PAPOLG, ANXA4, SPICE1, SMIM14, FOXN2, FBXW8, EFNA1, MAEA, HLA-E, MIGA1, GPR157,
WDR70, PIH1D2, FAM227A, PGAM1, ACTG2, METTL17, BRMS1L, LAMC2, ARG2, DNAJC17, FAM229B, CENPI, MIR7-2, HES6, ABCC6, EMC3, ZFTRAF1, ANKRD16, DHFR, IFIT1, APBB1IP, SLC28A1, PHF12, PPP4R2, FBXO42,
FASTKD5, FUT7, SLC22A6, OR2H2, GTF2I, NRARP, UPF2, AKT2, NOTCH3, BABAM1, DNAH1, C1QTNF2, KLHL24, CD7, APOA1, CCM2, HEATR5A, GPN1, ARRDC1, CEP83, HSPA4L, SCARNA6, MRPS15, LHFPL5, SLX4,
TP53INP2, MARCHF4, POMK, BEST2, RPS6KC1, RALGPS1, ARHGAP17, ZNF362, SIRT6, SUMF2, DCDC2B, ATP5MC1, YIF1A, ZDHHC13, MAP4K5, AMH, ORMDL2, NDUFS6, MOGAT2, ZBTB40, ABHD12, NPC2, CCR2, SDCCAG8, MYO6,
DNMT3B, NBAS, YTHDF1, HIC1, CIMIP2A, CETN3, ZNF91, LTBP2, ALOX5AP, PPT1, PLPP6, STK25, RPL38, SIK1, PATL1, NKAPL, MIXL1, DENND1C, LIAS, EIF4EBP3, HSH2D, ARPC5, PPP2R5D, DNA2, ATP23,
CENPC, NNT, POLR2F, ANO8, ITGA8, TOP2B, IL18R1, ALG1, APOC4, DGCR2, UPRT, SMC3, ZNF236, PEX11A, TSKU, NKRF, PELP1, BIRC3, B4GALT7, REXO4, RLF, TSPYL1, CTU1, PPP2CB, PPP1R8,
PLEKHG5, FDXACB1, CENPN, GINS3, RBP1, COMMD2, DHX32, ASNS, ZCCHC3, KLHL7, SLC9A1, USP27X, ERCC1, WNT10B, ATP6V1G1, MAN1B1, ICAM1, SMARCA4, TMEM53, PHF8, MRTFB, RREB1, MED28, CRBN, GSTZ1,
RAB31, MED17, TOE1, CHD1, ADAMTS6, H4C3, GPX4, NEU2, SOS2, STRADA, CLEC16A, MAPK1, RBMS1, MYPOP, RABEP2, SAMTOR, UBXN6, MIEN1, CACNB1, RCOR3, SPTY2D1, TRIP10, GPX7, CD2, GNG4,
RCOR2, BEND3, TAF6, MBIP, GNMT, CXCL16, IKZF4, SUMO2, SLC2A7, CFAP69, EVI5L, BBS12, TTC39A, RNF126, PRKCI, SMARCC2, RELL1, SMIM13, IFT70B, TIPRL, ZNF8, ELAVL3, C12orf60, DHDDS, SMURF1,
CENPA, PDS5B, RANBP17, C5orf15, NDUFS4, KATNBL1, ZNF318, CEP295, POU2F1, GOLIM4, FARP2, TSEN15, TNFRSF12A, TEF, CDKL1, MIR140, MMUT, WNT1, ACSL1, CALR3, CIP2A, TFAM, DDIAS, PIR, SNX14,
DPH1, NIPAL3, AMMECR1L, DMAP1, UPF1, CCNG1, FBXO22, TPPP, IFT22, ZSCAN21, OCLN, FAM241A, RFX3, RNF170, SMCO3, KCNS3, GINS2, ZNF367, COL1A1, CCNB2, SMCR8, GSTT1, CWC25, USP11, LGALS7,
TCAIM, CNOT2, GABRD, FLNB, RBM8A, NFAT5, ADRB3, PIGR, SPAST, LRRC58, FANCI, SLC39A3, FSBP, EXOG, ALPI, ERAP1, OLFML3, CLDN25, N4BP1, N4BP3, TUBGCP4, TRIQK, TREML1, VPS39, APRT,
NXT1, CXCL5, VPS26C, DNAJC14, PTH2R, PHF14, ERGIC3, ING3, PSME4, AMHR2, NDE1, CKAP2, PEX19, RRP12, DENND2C, DGAT2, CIMIP2B, MIR375, NDUFA2, CCDC18, SPECC1, ESS2, FGF10, C15orf61, GOSR1,
HNRNPL, VPS37A, SLC9A6, KCNK4, RCN2, DTX2, MTERF2, PTGES, GPD1, CFAP126, TEX30, MND1, ZFAND4, NTMT1, AMDHD1, H2AC4, ZNF329, INPP5F, CNOT3, BTBD10, NKX2-6, KIF26B, UBR2, FGL1, H3-5,
MIR144, C17orf67, PRKX, SLC35G3, FLT3LG, PDHA1, SPOPL, MIR7-1, HIF1AN, MPRIP, KLF16, NFKBIE, KMT5C, IL40, PDE6H, CPA3, SERPINE1, MTFP1, HSD17B14, RELCH, BBS10, METTL3, ARL3, TIMP3, BET1
